microRNA set: positive regulation of systemic arterial blood pressure (GO:0003084)
Species: Mus musculus
Database: miEAA, GO Annotations indirect mature

microRNAs (30):
mmu-let-7b-5p mmu-miR-129-5p mmu-miR-1306-5p mmu-miR-133a-3p mmu-miR-136-5p mmu-miR-149-5p mmu-miR-15a-5p mmu-miR-17-5p mmu-miR-1952 mmu-miR-19b-3p mmu-miR-26a-5p mmu-miR-297a-5p mmu-miR-301b-3p mmu-miR-302a-3p mmu-miR-3086-3p mmu-miR-30e-5p mmu-miR-324-3p mmu-miR-340-5p mmu-miR-343 mmu-miR-3473c mmu-miR-34b-5p mmu-miR-362-5p mmu-miR-425-5p mmu-miR-5098 mmu-miR-511-5p
mmu-miR-541-5p mmu-miR-698-3p mmu-miR-7b-5p mmu-miR-875-3p mmu-miR-9-5p
